# dorsal ridge

Organism: Drosophila melanogaster
Source: FlyBase phenotype annotations (phenotypic class, or the anatomical structure affected)

Protuberance of the embryonic head that develops at stage 12. It forms from the dorsal part of the gnathal segments. It gives rise to the frontal sac.

Genes whose perturbation gives this phenotype (2):
- gt (giant): gt<X11> PMID:18493063; gt<Q292> PMID:18493063
- yrt (yurt): yrt<unspecified> PMID:12070613

Identifier: FBbt:00000090
Parent terms: is a dorsal ectoderm derivative; is a multicellular structure; part of stage 12 embryo; part of stage 13 embryo; part of stage 14 embryo
